a-TSPYL1 (TSPYL1)
Homo sapiens, Harmonizome dataset NURSA Protein Complexes

Set type: protein complex
Association: protein-protein complex associations by identification of protein in complex recovered using IP-MS
Measurement: protein complex by immuno-precipitation followed by mass spectrometry

Genes (115):
RFC2, FABP5, SMARCE1, HSPA1A, WTAP, DCD, EEF1A1, SMARCB1, CTHRC1, CDSN, GAR1, FLNA, MKI67, DKC1, HSP90AB1, RPS4X, FBL, POLDIP3, NAT10, NOLC1, WDR5, RPS3A, RFC5, ZNF687, PCMTD1,
RUVBL2, TOP2B, TARDBP, HNRNPK, FHL3, EEF1G, TSFM, EXOSC2, DSG1, HSPA1L, MTREX, CELSR1, HSPB1, NDC1, PRDX6, ALYREF, NOP2, TUBB4B, EXOSC10, RPL7A, HNRNPH1, TOP2A, PARP1, HSPA8, RPS3,
NPM1, EBNA1BP2, TUBB3, TPR, RUVBL1, MTA2, HRNR, SEPTIN8, ZMYND8, LYZ, TRIM21, HSPA5, GTF2I, LMNA, TOP1, TSPYL1, DDX19B, WDR36, DDX24, HDAC1, KCTD20, MAD1L1, MATR3, VPS41, TRIM28,
TSPYL2, U2AF1, MSH2, PCBP2, RPL14, CCDC25, RPL13, GAPDH, ACTL6A, CSTA, SCYL1, PIK3CA, CDC5L, RPL7, RPS8, DDX5, RFC4, EXOSC6, NUMA1, IQCH, CLTC, HNRNPU, DDX39A, PRPF19, SYNCRIP,
TUBB, PCBP1, EXOSC9, BTBD10, C4A, NUCLEOLIN, RFC3, DSP, DDX21, TUBA1C, RPLP0, ACTB, PCMT1, PBRM1, JUP
